cerebral malaria
Homo sapiens, Harmonizome dataset DISEASES Text-mining Gene-Disease Association Evidence Scores

A malaria that involves neurologic damage resulting from blockage of the blood vessels, caused due to the infection of the red blood cells by Plasmodium species. (Human Disease Ontology, DOID_14069)

Set type: disease
Association: gene-disease associations from automated text-mining of biomedical literature
Measurement: association by text-mining

Genes (154):
CD36 SCARB2 ICAM1 SCARB1 TNF CXCL10 NSL1 CR1 SELE VCAM1 LTA CXCR3 CD4 PROCR IL10 HMOX1 KRT83 ABO ANGPT2 SLC4A1 IDO1 CXCL9 LANCL1 PRF1 SCAND3
IL1B CLEC9A ANGPT1 HCAR1 GZMB LIN7A BTBD7 CTSW PBK OR2B2 PLAUR CMC2 IFNAR1 IL17RE MYD88 IFNG IL17RD SELP CD69 TLR9 BTLA ESAM IFNGR1 FCGR2A IL1A
C5AR1 ARF5 TNFRSF1A MID1 CCL3 NONO CCR5 TCN2 TIRAP IL6 ACMSD CLEC4A CASP3 IL4 C3AR1 LTBR ATP2B4 HRH4 ADGRE1 TNFRSF1B SRPX2 LILRB1 ABCA1 EPO FOXP3
VWF CD1E FASLG TLR2 RTN3 HP HRH1 KMO HLA-B NELFCD HLA-E HPR TGFB1 TRIM5 MCCC1 C5AR2 CAPN2 TLR8 HRH2 SOCS2 CCL2 IRF1 MAEA ALB PEX2
TNFRSF21 ENTPD5 G6PD SRCIN1 HDC CCL4 MMP9 LGALS2 IL1RN TIMD4 CARD17P CTLA4 ARG1 PF4 CD55 EPB41 SYVN1 CXCL11 CSF2 ADCY9 OCLN TJP1 F3 MMP10 ATR
NBPF8 MIF THBS1 NRP1 MAF NOS2 ITGAL CARD9 SEBOX ARG2 IFI16 IRF8 ITGA2B SATB2 MYO5A PAF1 CCL5 MMP3 RD3 IFIT1 GSTO1 CCR2 CLU CNR2 ASL
VCL FCGR3A HM13 RAG2
